Organism: Homo sapiens
Source: Enrichr library Orphanet Augmented 2021
Set type: genes associated with a disease
Resource: http://www.orphadata.org/

Genes (101):
- ABCA8 (ATP binding cassette subfamily A member 8)
- ABCA9 (ATP binding cassette subfamily A member 9)
- ABCC9 (ATP binding cassette subfamily C member 9)
- ADAMTS9 (ADAM metallopeptidase with thrombospondin type 1 motif 9)
- ADCY2 (adenylate cyclase 2)
- ADGRL3 (adhesion G protein-coupled receptor L3)
- AKAP6 (A-kinase anchoring protein 6)
- ANGPTL1 (angiopoietin like 1)
- ANK2 (ankyrin 2)
- AQP4 (aquaporin 4)
- ASXL3 (ASXL transcriptional regulator 3)
- ATP1A2 (ATPase Na+/K+ transporting subunit alpha 2)
- CACNA2D1 (calcium voltage-gated channel auxiliary subunit alpha2delta 1)
- CDH11 (cadherin 11)
- CDR1 (cerebellar degeneration related 1)
- CHL1 (cell adhesion molecule L1 like)
- CKMT2 (creatine kinase, mitochondrial 2)
- CLSTN2 (calsyntenin 2)
- CMYA5 (cardiomyopathy associated 5)
- COL14A1 (collagen type XIV alpha 1 chain)
- COL21A1 (collagen type XXI alpha 1 chain)
- CRYAB (crystallin alpha B)
- CSRNP3 (cysteine and serine rich nuclear protein 3)
- CTNNA3 (catenin alpha 3)
- DAAM1 (dishevelled associated activator of morphogenesis 1)
- DCN (decorin)
- DIXDC1 (DIX domain containing 1)
- DLG2 (discs large MAGUK scaffold protein 2)
- DMD (dystrophin)
- DST (dystonin)
- ECM2 (extracellular matrix protein 2)
- ERBB4 (erb-b2 receptor tyrosine kinase 4)
- ESRRG (estrogen related receptor gamma)
- FAM13C (family with sequence similarity 13 member C)
- FER (FER tyrosine kinase)
- FGF14 (fibroblast growth factor 14)
- FILIP1 (filamin A interacting protein 1)
- FLRT2 (fibronectin leucine rich transmembrane protein 2)
- FMO2 (flavin containing dimethylaniline monoxygenase 2)
- GRIA3 (glutamate ionotropic receptor AMPA type subunit 3)
- GUCY1A2 (guanylate cyclase 1 soluble subunit alpha 2)
- HYDIN2 (HYDIN axonemal central pair apparatus protein 2 (pseudogene))
- INTU (inturned planar cell polarity protein)
- ITIH5 (inter-alpha-trypsin inhibitor heavy chain 5)
- ITSN1 (intersectin 1)
- JAM2 (junctional adhesion molecule 2)
- KALRN (kalirin RhoGEF kinase)
- KCNT2 (potassium sodium-activated channel subfamily T member 2)
- KIF1B (kinesin family member 1B)
- LAMA2 (laminin subunit alpha 2)
- LAMA4 (laminin subunit alpha 4)
- LIFR (LIF receptor subunit alpha)
- LRP1B (LDL receptor related protein 1B)
- LRRTM2 (leucine rich repeat transmembrane neuronal 2)
- MAGI2 (membrane associated guanylate kinase, WW and PDZ domain containing 2)
- MAPK10 (mitogen-activated protein kinase 10)
- MASP1 (MBL associated serine protease 1)
- MLIP (muscular LMNA interacting protein)
- MPDZ (multiple PDZ domain crumbs cell polarity complex component)
- NAV2 (neuron navigator 2)
- NFASC (neurofascin)
- NFIB (nuclear factor I B)
- NTRK2 (neurotrophic receptor tyrosine kinase 2)
- PALMD (palmdelphin)
- PDE1A (phosphodiesterase 1A)
- PDE4DIP (phosphodiesterase 4D interacting protein)
- PDGFRA (platelet derived growth factor receptor alpha)
- PDLIM3 (PDZ and LIM domain 3)
- PDZD2 (PDZ domain containing 2)
- PEAK1 (pseudopodium enriched atypical kinase 1)
- PLEKHA5 (pleckstrin homology domain containing A5)
- PLN (phospholamban)
- PPARGC1A (PPARG coactivator 1 alpha)
- PREX2 (phosphatidylinositol-3,4,5-trisphosphate dependent Rac exchange factor 2)
- PRKAA2 (protein kinase AMP-activated catalytic subunit alpha 2)
- PROX1 (prospero homeobox 1)
- PTPRD (protein tyrosine phosphatase receptor type D)
- RAPGEF4 (Rap guanine nucleotide exchange factor 4)
- RBFOX1 (RNA binding fox-1 homolog 1)
- RBMS3 (RNA binding motif single stranded interacting protein 3)
- RGN (regucalcin)
- RGS7BP (regulator of G protein signaling 7 binding protein)
- RNF150 (ring finger protein 150)
- RNF180 (ring finger protein 180)
- ROBO2 (roundabout guidance receptor 2)
- RUNX1T1 (RUNX1 partner transcriptional co-repressor 1)
- SCHIP1 (schwannomin interacting protein 1)
- SCN7A (sodium voltage-gated channel alpha subunit 7)
- SEMA5A (semaphorin 5A)
- SEMA6D (semaphorin 6D)
- SLC6A1 (solute carrier family 6 member 1)
- SORBS1 (sorbin and SH3 domain containing 1)
- SORBS2 (sorbin and SH3 domain containing 2)
- SOX5 (SRY-box transcription factor 5)
- SPARCL1 (SPARC like 1)
- SULF1 (sulfatase 1)
- SVEP1 (sushi, von Willebrand factor type A, EGF and pentraxin domain containing 1)
- SYNPO2 (synaptopodin 2)
- TMEM47 (transmembrane protein 47)
- TMTC1 (transmembrane O-mannosyltransferase targeting cadherins 1)
- TRPM3 (transient receptor potential cation channel subfamily M member 3)

Gene list: Becker muscular dystrophy ORPHA:98895
